Organism: Homo sapiens
Source: Enrichr library Rummagene kinases
Set type: gene sets mined from supplementary tables of open-access papers
Resource: https://rummagene.com/

Genes (12):
ASXL1, ATRX, BCOR, BCORL1, BRAF, CALR, CBL, CBLB, CBLC, CDKN2A, CEBPA, CSF3R

Gene set: PMC8766444-41598 2022 4939 MOESM1 ESM.docx-0-ABL1 ABL1
Study: PMC8766444
